Organism: Homo sapiens
Source: Harmonizome dataset Pathway Commons Protein-Protein Interactions
Set type: interacting protein
Association: protein-protein associations from low-throughput or high-throughput protein-protein interaction data
Measurement: association by data aggregation

Genes (78):
- ABL1 (ABL proto-oncogene 1, non-receptor tyrosine kinase)
- ATP4A (ATPase H+/K+ transporting subunit alpha)
- CCDC87 (coiled-coil domain containing 87)
- CHD6 (chromodomain helicase DNA binding protein 6)
- CREBBP (CREB binding lysine acetyltransferase)
- CRK (CRK proto-oncogene, adaptor protein)
- DAXX (death domain associated protein)
- DDX17 (DEAD-box helicase 17)
- DDX5 (DEAD-box helicase 5)
- EFTUD2 (elongation factor Tu GTP binding domain containing 2)
- EIF4EBP3 (eukaryotic translation initiation factor 4E binding protein 3)
- FAT1 (FAT atypical cadherin 1)
- FYN (FYN proto-oncogene, Src family tyrosine kinase)
- GEMIN5 (gem nuclear organelle associated protein 5)
- GIGYF2 (GRB10 interacting GYF protein 2)
- GRB2 (growth factor receptor bound protein 2)
- H2AC6 (H2A clustered histone 6)
- H2AX (H2A.X variant histone)
- H2BC17 (H2B clustered histone 17)
- H2BC21 (H2B clustered histone 21)
- H2BC3 (H2B clustered histone 3)
- H3-4 (H3.4 histone, cluster member)
- H3C2 (H3 clustered histone 2)
- HDAC1 (histone deacetylase 1)
- HDAC2 (histone deacetylase 2)
- HSP90AB1 (heat shock protein 90 alpha family class B member 1)
- HSPA1B (heat shock protein family A (Hsp70) member 1B)
- HSPA1L (heat shock protein family A (Hsp70) member 1 like)
- HSPA4 (heat shock protein family A (Hsp70) member 4)
- HSPA5 (heat shock protein family A (Hsp70) member 5)
- HSPA8 (heat shock protein family A (Hsp70) member 8)
- IPO7 (importin 7)
- KPNB1 (karyopherin subunit beta 1)
- LMNB1 (lamin B1)
- MCM2 (minichromosome maintenance complex component 2)
- MCM5 (minichromosome maintenance complex component 5)
- MCM6 (minichromosome maintenance complex component 6)
- MSH2 (mutS homolog 2)
- MSH6 (mutS homolog 6)
- MYBBP1A (MYB binding protein 1a)
- NASP (nuclear autoantigenic sperm protein)
- NCK1 (NCK adaptor protein 1)
- NOP56 (NOP56 ribonucleoprotein)
- NUP93 (nucleoporin 93)
- PABPC1 (poly(A) binding protein cytoplasmic 1)
- PARP1 (poly(ADP-ribose) polymerase 1)
- PCNA (proliferating cell nuclear antigen)
- PIK3R1 (phosphoinositide-3-kinase regulatory subunit 1)
- PLCG1 (phospholipase C gamma 1)
- POLR2A (RNA polymerase II subunit A)
- POLR2B (RNA polymerase II subunit B)
- PRKDC (protein kinase, DNA-activated, catalytic subunit)
- RAD21 (RAD21 cohesin complex component)
- RANBP2 (RAN binding protein 2)
- RANBP9 (RAN binding protein 9)
- RAVER1 (ribonucleoprotein, PTB binding 1)
- RUVBL2 (RuvB like AAA ATPase 2)
- SMC1A (structural maintenance of chromosomes 1A)
- SMC3 (structural maintenance of chromosomes 3)
- SNRPB (small nuclear ribonucleoprotein polypeptides B and B1)
- SNRPD3 (small nuclear ribonucleoprotein D3 polypeptide)
- SRC (SRC proto-oncogene, non-receptor tyrosine kinase)
- SRRM2 (serine/arginine repetitive matrix 2)
- SRSF1 (serine and arginine rich splicing factor 1)
- SRSF2 (serine and arginine rich splicing factor 2)
- SRSF3 (serine and arginine rich splicing factor 3)
- SSRP1 (structure specific recognition protein 1)
- TMPRSS13 (transmembrane serine protease 13)
- TOP2A (DNA topoisomerase II alpha)
- TRIM28 (tripartite motif containing 28)
- TUBA1C (tubulin alpha 1c)
- TUBB (tubulin beta class I)
- TUBB4B (tubulin beta 4B class IVb)
- UBAC1 (UBA domain containing 1)
- UBB (ubiquitin B)
- XPO1 (exportin 1)
- XPOT (exportin for tRNA)
- XRCC5 (X-ray repair cross complementing 5)

Gene set: AIRE
autoimmune regulator. This gene encodes a transcriptional regulator that forms nuclear bodies and interacts with the transcriptional coactivator CREB binding protein. The encoded protein plays an important role in immunity by regulating the expression of autoantigens and negative selection of autoreactive T-cells in the thymus. Mutations in this gene cause the rare autosomal-recessive systemic autoimmune disease termed autoimmune polyendocrinopathy with candidiasis and ectodermal dystrophy (APECED). [provided by RefSeq, Jun 2012] (NCBI Entrez Gene Database, 326)
Link: http://www.ncbi.nlm.nih.gov/gene/326
